Organism: Homo sapiens
Source: DisGeNET, curated associations
Class: Disease or Syndrome

Associated genes (19):
- CALCA (calcitonin related polypeptide alpha): score 0.30; CTD; 1 papers
- DCR (Down syndrome chromosome region): score 0.30; CTD; 0 papers
- RCAN1 (regulator of calcineurin 1): score 0.30; CTD; 1 papers
- GATA1 (GATA binding protein 1): score 0.30; CTD; 0 papers
- GSTM2 (glutathione S-transferase mu 2): score 0.30; CTD; 1 papers
- CXCL8 (C-X-C motif chemokine ligand 8): score 0.30; CTD; 1 papers
- MTHFR (methylenetetrahydrofolate reductase): score 0.30; CTD; 4 papers
- NTF3 (neurotrophin 3): score 0.30; CTD; 1 papers
- S100B (S100 calcium binding protein B): score 0.30; CTD; 1 papers
- SLC19A1 (solute carrier family 19 member 1): score 0.30; CTD; 2 papers
- SOD1 (superoxide dismutase 1): score 0.30; CTD; 1 papers
- PRDX2 (peroxiredoxin 2): score 0.30; CTD; 1 papers
- VIP (vasoactive intestinal peptide): score 0.30; CTD; 1 papers
- PRDX6 (peroxiredoxin 6): score 0.30; CTD; 1 papers
- MIRLET7C (microRNA let-7c): score 0.30; CTD; 1 papers
- MIR125B2 (microRNA 125b-2): score 0.30; CTD; 1 papers
- MIR155 (microRNA 155): score 0.30; CTD; 1 papers
- MIR99A (microRNA 99a): score 0.30; CTD; 1 papers
- MIR802 (microRNA 802): score 0.30; CTD; 1 papers

Disease: Trisomy 21, Mitotic Nondisjunction
UMLS: C0751081
